Organism: Drosophila melanogaster
Source: Gene Ontology annotations
Aspect: molecular function
Evidence codes: IBA biological aspect of ancestor; IEA electronic annotation; ISS sequence or structural similarity

Genes annotated directly (1):
- Sam-S (S-adenosylmethionine Synthetase): enables, IEA; ISS; IBA

GO term: methionine adenosyltransferase activity
Catalysis of the reaction: ATP + L-methionine + H2O = phosphate + diphosphate + S-adenosyl-L-methionine.
Identifier: GO:0004478
Parent terms: is a transferase activity, transferring alkyl or aryl (other than methyl) groups
